GO term: regulation of toll-like receptor 9 signaling pathway
Species: Homo sapiens
Database: Gene Ontology annotations
Description: Any process that modulates the frequency, rate, or extent of toll-like receptor 9 signaling pathway.
Identifier: GO:0034163
Synonyms: regulation of TLR9 signaling pathway; regulation of toll-like receptor 9 signalling pathway
Parent terms: is a regulation of cytoplasmic pattern recognition receptor signaling pathway
Regulates: regulates toll-like receptor 9 signaling pathway
Child terms with annotated genes: negative regulation of toll-like receptor 9 signaling pathway (6); positive regulation of toll-like receptor 9 signaling pathway (12)
Aspect: biological process
Evidence codes: IDA direct assay

Genes annotated directly (1):
- FCRL3 (Fc receptor like 3): involved in, IDA PMID:23857366

Further genes annotated to more specific terms (18):
ADCY7, EGFR, GRAMD4, HMGB1, LILRA4, LYN, MSR1, PLD3, PPT1, PTPRS, RAB7B, RSAD2, RTN4, SLC15A4, SYK, TASL, TLR9, ZDHHC3
